Set: Decreased Circulating Glucose Level (MP:0005560)
Species: Mus musculus
Database: Enrichr library KOMP2 Mouse Phenotypes 2022
Set type: genes associated with a phenotype
Resource: https://www.mousephenotype.org/

Genes (204):
Abca7, Abcb4, Abcc5, Ablim1, Acap1, Acsl5, Adad2, Adar, Adora2b, Agl, Agpat1, Ampd3, Ap4e1, Apoe, Arhgap17, Arhgef10, Asxl1, Bach2, Baz2b, Bivm, Brpf3, Bud23, Bzw2, C1qa, Cacna1s,
Cacna2d3, Camsap3, Cpb1, Cbx5, Cbx6, Ccdc120, Cd300e, Cd5l, Cdc20, Cdh23, Cenpo, Chn1, Clpp, Col18a1, Csnk2a2, Ctsa, Cyb561, Cybc1, Dcun1d3, Dennd5b, Dgkd, Dhx30, Dlk1, Dll1, Dnaja4,
Duoxa2, Dusp4, Dynll1, Efna4, Eif2b5, Eif4g2, Enc1, Enpp5, Epb41l4a, Epg5, Exoc6b, Faah, Fam217b, Fastkd5, Fbxl19, Fbxo10, Fbxo30, Fgd5, Foxi2, Gc, Ghrhr, Golt1a, Got1, Gsk3a, Gys2,
Hectd4, Herc1, Hsd17b1, Hsf1, Hsf2, Hsf2bp, Hyal3, Il10rb, Il2ra, Ipo11, Ipp, Iqce, Itch, Itga11, Itga8, Izumo1r, Kdm2b, Klf16, Krt80, Lin52, Lipn, Macrod2, Med11, Minar2, Mlx,
Atr, Mpp3, Mpv17, Mrm3, Mrpl51, Mrps25, Mtf1, Myo6, Myo7b, Myorg, Nacad, Nek11, Nemf, Neurl2, Nom1, Npm3, Nrn1l, Nsf, Nt5dc1, Nudcd3, Ocstamp, Osm, P2rx2, Parvb, Pcsk2,
Pdlim4, Pfdn6, Pgam5, Pigc, Pitpnc1, Pitpnm1, Pold4, Ppp1r35, Ppp5c, Prickle4, Prpf6, Pus7, Rab11fip5, Rap2b, Rasa3, Retreg3, Rftn2, Rgp1, Rin3, Rint1, Rnf10, Rnf115, Rpa1, Rps6kl1, Scin,
Sdha, Setd5, Sgf29, Sh3tc2, Sik3, Slc29a3, Slc38a2, Slc46a1, Smc5, Smg9, Smyd4, Snx15, Snx5, Sorbs2, Spns2, Sptssa, Sptssb, Stard3nl, Stk32a, Strn3, Stx18, Stx19, Svep1, Syne3, Tbr1,
Tent5a, Tex101, Tfap4, Tmem18, Tmt1b, Tnip1, Tnks, Tnni2, Tox4, Tpo, Trim56, Tspan18, Ttll10, Ttll6, Ush1c, Usp15, Usp32, Vax1, Vcpkmt, Vezt, Vgf, Vsig4, Vsig8, Washc5, Wdr36,
Ydjc, Ywhab, Zbtb43, Zfand3
